Organism: Homo sapiens
Source: Harmonizome dataset HMDB Metabolites of Enzymes
Set type: metabolite
Association: protein-metabolite associations by manual literature curation
Measurement: association by literature curation

Genes (34):
- MOGAT2 (monoacylglycerol O-acyltransferase 2)
- MOGAT3 (monoacylglycerol O-acyltransferase 3)
- CEL (carboxyl ester lipase)
- LIPA (lipase A, lysosomal acid type)
- SLC27A1 (solute carrier family 27 member 1)
- APOA4 (apolipoprotein A4)
- PNLIPRP1 (pancreatic lipase related protein 1)
- CD36 (CD36 molecule (CD36 blood group))
- LPL (lipoprotein lipase)
- DGAT1 (diacylglycerol O-acyltransferase 1)
- LIPC (lipase C, hepatic type)
- APOC3 (apolipoprotein C3)
- DGAT2 (diacylglycerol O-acyltransferase 2)
- PNPLA3 (patatin like domain 3, 1-acylglycerol-3-phosphate O-acyltransferase)
- PNPLA4 (patatin like domain 4, phospholipase and triacylglycerol lipase)
- APOA1 (apolipoprotein A1)
- APOA5 (apolipoprotein A5)
- PNLIPRP2 (pancreatic lipase related protein 2 (gene/pseudogene))
- LIPF (lipase F, gastric type)
- CPT1A (carnitine palmitoyltransferase 1A)
- CPT2 (carnitine palmitoyltransferase 2)
- APOB (apolipoprotein B)
- LIPG (lipase G, endothelial type)
- CPT1B (carnitine palmitoyltransferase 1B)
- CETP (cholesteryl ester transfer protein)
- MGLL (monoglyceride lipase)
- MOGAT1 (monoacylglycerol O-acyltransferase 1)
- PLB1 (phospholipase B1)
- LIPE (lipase E, hormone sensitive type)
- APOE (apolipoprotein E)
- MTTP (microsomal triglyceride transfer protein)
- CES1 (carboxylesterase 1)
- P4HB (prolyl 4-hydroxylase subunit beta)
- PNLIP (pancreatic lipase)

Gene list: TG(22:4(7Z,10Z,13Z,16Z)/o-18:0/22:6(4Z,7Z,10Z,13Z,16Z,19Z))
Link: http://www.hmdb.ca/metabolites/HMDB54908
